Infantile Refsum Disease (disorder)
Homo sapiens, DisGeNET, all sources

UMLS: C0282527
Class: Disease or Syndrome

Score 0.3 or more (13):
PEX1, PEX2, PEX26, PEX5, PEX12, PEX6, PEX14, PEX3, PEX10, PEX13, PEX19, PEX11B, PEX16

Score below 0.1, mostly text-mined (5):
- CAT (catalase)
- GPD1 (glycerol-3-phosphate dehydrogenase 1)
- IGF1 (insulin like growth factor 1)
- PEX7 (peroxisomal biogenesis factor 7)
- PHEX (phosphate regulating endopeptidase X-linked)
